Organism: Mus musculus
Source: Rat Genome Database disease ontology annotations
Evidence codes: IMP mutant phenotype; ISO sequence orthology

Genes annotated directly (120):
- Samd4 (sterile alpha motif domain containing 4): ISO from ClinVar PMID:28580594
- Egfr (epidermal growth factor receptor): ISO from ClinVar PMID:15118073
- Nampt (nicotinamide phosphoribosyltransferase): ISO from ClinVar; ISO from CTD PMID:28501332
- Hoxa5 (homeobox A5): ISO from CTD PMID:22227861
- Cdc73 (cell division cycle 73, Paf1/RNA polymerase II complex component): exacerbates, ISO PMID:26124004
- Wrap53 (WD repeat containing, antisense to Trp53): treatment, ISO PMID:25070141; ISO PMID:25456005
- Stat3 (signal transducer and activator of transcription 3): ISO from CTD PMID:27064016; ISO from ClinVar PMID:28492532 | treatment, ISO PMID:24395569
- Kiss1 (KiSS-1 metastasis-suppressor): ISO from CTD PMID:21383688
- Prdm5 (PR domain containing 5): ISO from ClinVar PMID:25741868
- Sod2 (superoxide dismutase 2, mitochondrial): ISO from CTD PMID:20618948
- Il1a (interleukin 1 alpha): ISO from CTD PMID:27738319
- Tgfbr2 (transforming growth factor, beta receptor II): ISO from ClinVar PMID:16199547
- Cldn1 (claudin 1): ISO from CTD PMID:33665778
- Fancb (Fanconi anemia, complementation group B): ISO PMID:20332657
- Erbb2 (erb-b2 receptor tyrosine kinase 2): disease progression, ISO PMID:20604875
- Ctnnb1 (catenin beta 1): ISO from CTD PMID:34019859
- Chd4 (chromodomain helicase DNA binding protein 4): ISO PMID:28486105
- Abcg2 (ATP binding cassette subfamily G member 2 (Junior blood group)): ISO from CTD PMID:25275603
- Akt1 (Akt serine/threonine kinase 1): ISO from ClinVar; ISO from CTD PMID:23873848
- Mir222 (microRNA 222): ISO from CTD PMID:19487542
- Birc2 (baculoviral IAP repeat-containing 2): exacerbates, ISO PMID:31964418
- Dclre1c (DNA cross-link repair 1C): ISO from ClinVar PMID:28492532
- Grn (granulin): ISO from ClinVar PMID:16862116
- Ccne2 (cyclin E2): ISO from CTD PMID:29464035
- Ccna1 (cyclin A1): ISO from CTD PMID:23358896
- Tmprss11e (transmembrane protease, serine 11e): ISO from ClinVar PMID:25741868
- Rasgrp3 (RAS, guanyl releasing protein 3): ISO from ClinVar PMID:26614431
- Mmp2 (matrix metallopeptidase 2): ISO from ClinVar PMID:28595731
- Sntb1 (syntrophin, basic 1): ISO from ClinVar PMID:28595731
- Birc3 (baculoviral IAP repeat-containing 3): ameliorates, ISO PMID:31964418
- Grhl3 (grainyhead like transcription factor 3): ISO from ClinVar PMID:25741868
- Fgfr4 (fibroblast growth factor receptor 4): severity, ISO PMID:17084840
- Naip2 (NLR family, apoptosis inhibitory protein 2): ameliorates, ISO PMID:31964418
- Mutyh (mutY DNA glycosylase): ISO from ClinVar PMID:25741868
- Vps45 (vacuolar protein sorting 45): ISO from ClinVar PMID:25741868
- Acod1 (aconitate decarboxylase 1): ISO PMID:37793345
- Pole (polymerase (DNA directed), epsilon): ISO from ClinVar PMID:17576681
- Tnfrsf9 (tumor necrosis factor receptor superfamily, member 9): ISO from ClinVar PMID:16199547
- Cdk6 (cyclin dependent kinase 6): ISO from CTD PMID:29464035
- B2m (beta-2 microglobulin): ISO from ClinVar; ISO from ClinVar PMID:26619011
- Cyp2d22 (cytochrome P450, family 2, subfamily d, polypeptide 22): treatment, ISO PMID:19954746
- Abcc1 (ATP-binding cassette, sub-family C member 1): ISO from CTD PMID:25275603
- Ep300 (E1A binding protein p300): ISO from ClinVar PMID:25741868
- Katnip (katanin interacting protein): ISO from ClinVar PMID:25741868
- Wee1 (WEE 1 homolog 1 (S. pombe)): ISO from CTD PMID:25125259
- Ptgs2 (prostaglandin-endoperoxide synthase 2): ISO from CTD PMID:12969226
- Dcdc5 (doublecortin domain containing 5): ISO from ClinVar PMID:25741868
- Lrrc56 (leucine rich repeat containing 56): ISO from ClinVar PMID:11150980
- Tnfrsf10b (tumor necrosis factor receptor superfamily, member 10b): ISO PMID:16217763
- Tbc1d24 (TBC1 domain family, member 24): ISO from ClinVar PMID:28492532
- Smad4 (SMAD family member 4): IMP PMID:19841536; ISO from ClinVar
- Itgb4 (integrin beta 4): ISO from ClinVar PMID:25741868
- Ddr2 (discoidin domain receptor family, member 2): severity, ISO PMID:24556606
- Mgmt (O-6-methylguanine-DNA methyltransferase): ISO from CTD PMID:24991542
- Ndrg1 (N-myc downstream regulated gene 1): ISO from CTD PMID:22972152
- Sdha (succinate dehydrogenase complex, subunit A, flavoprotein (Fp)): ISO from ClinVar PMID:25741868
- Mapkapk5 (MAP kinase-activated protein kinase 5): ISO from ClinVar PMID:25741868
- Ccne1 (cyclin E1): ISO from CTD PMID:29464035
- Pik3ca (phosphatidylinositol-4,5-bisphosphate 3-kinase catalytic subunit alpha): ISO from ClinVar PMID:15016963; ISO from CTD PMID:23873848
- Dicer1 (dicer 1, ribonuclease type III): ISO from ClinVar PMID:16199547
- Ccnd1 (cyclin D1): ISO from CTD PMID:26909611 | disease progression, ISO PMID:9796972
- Junb (jun B proto-oncogene, AP-1 transcription factor subunit): ameliorates, ISO PMID:26754630
- Dnmt3b (DNA methyltransferase 3B): susceptibility, ISO PMID:18455294
- Kansl1 (KAT8 regulatory NSL complex subunit 1): ISO from ClinVar PMID:20301783
- Ankrd17 (ankyrin repeat domain 17): ISO from ClinVar PMID:28580594
- Elac2 (elaC ribonuclease Z 2): ISO from ClinVar PMID:28492532
- Mir155 (microRNA 155): ISO PMID:30617160
- Cntn4 (contactin 4): ISO from ClinVar PMID:28595731
- Ing1 (inhibitor of growth family, member 1): ISO from CTD; ISO from ClinVar; ISO from OMIM
- Abcc2 (ATP-binding cassette, sub-family C member 2): ISO from CTD PMID:25275603
- Rb1 (RB transcriptional corepressor 1): ISO from ClinVar PMID:28492532
- Hoxd11 (homeobox D11): ISO from CTD PMID:22227861
- Irs1 (insulin receptor substrate 1): ISO from CTD PMID:30594912
- Cyp2c65 (cytochrome P450, family 2, subfamily c, polypeptide 65): treatment, ISO PMID:19954746
- Igf1 (insulin-like growth factor 1): ISO from CTD PMID:30594912
- Trp53 (transformation related protein 53): ISO from ClinVar PMID:10064694; ISO from ClinVar PMID:10229196; ISO from ClinVar PMID:10411893; 10 more
- Cyp2c38 (cytochrome P450, family 2, subfamily c, polypeptide 38): treatment, ISO PMID:19954746
- Spink5 (serine peptidase inhibitor, Kazal type 5): ISO PMID:26413216
- Mccc2 (methylcrotonoyl-Coenzyme A carboxylase 2 (beta)): ISO from ClinVar PMID:28492532
- Wnt10a (WNT family member 10A): ISO from ClinVar PMID:25741868
- Fhit (fragile histidine triad gene): ISO from ClinVar PMID:28580594
- Casp8 (caspase 8): ISO from ClinVar; ISO from CTD PMID:23358896
- Ccdc3 (coiled-coil domain containing 3): ISO from ClinVar PMID:26614431
- Lnx1 (ligand of numb-protein X 1): ISO from ClinVar PMID:26614431
- Il2 (interleukin 2): ISO PMID:2787951; ISO PMID:3263896
- Cdk4 (cyclin dependent kinase 4): ISO from CTD PMID:29464035
- Mylk (myosin, light polypeptide kinase): ISO from ClinVar PMID:28492532
- Cttn (cortactin): severity, ISO PMID:18991334
- Slc6a8 (solute carrier family 6 (neurotransmitter transporter, creatine), member 8): ISO from ClinVar PMID:28492532
- Cdkn2a (cyclin dependent kinase inhibitor 2A): ISO from ClinVar PMID:11477665; ISO from CTD PMID:24991542 | disease progression, ISO PMID:21381012
- Abcb1a (ATP-binding cassette, sub-family B member 1A): ISO from CTD PMID:25275603
- Ccnb1 (cyclin B1): ISO from CTD PMID:29464035
- Ptbp1 (polypyrimidine tract binding protein 1): ISO from ClinVar PMID:25741868
- Ifnl3 (interferon lambda 3): ISO from CTD PMID:21304406
- Erbb4 (erb-b2 receptor tyrosine kinase 4): ISO from ClinVar | severity, ISO PMID:20604875
- Yap1 (yes-associated protein 1): ISO from CTD PMID:20729916
- Kmt2a (lysine (K)-specific methyltransferase 2A): ISO from ClinVar PMID:18414213
- Hras (Hras proto-oncogene, GTPase): ISO from ClinVar PMID:12835555; ISO from ClinVar PMID:16329078
- Atp7b (ATPase, copper transporting, beta polypeptide): ISO from CTD PMID:12509969
- Ppp2r1a (protein phosphatase 2, regulatory subunit A, alpha): ISO from ClinVar PMID:25741868
- Nrdc (nardilysin convertase): ISO from ClinVar PMID:25741868
- Cdk2 (cyclin dependent kinase 2): ISO from ClinVar; ISO from CTD PMID:29464035
- Hoxd10 (homeobox D10): ISO from ClinVar; ISO from CTD PMID:22227861
- Ogg1 (8-oxoguanine DNA-glycosylase 1): ISO PMID:22081374 | susceptibility, ISO PMID:21727658
- Fancd2 (Fanconi anemia, complementation group D2): IMP PMID:20935219
- Ptpn13 (protein tyrosine phosphatase, non-receptor type 13): susceptibility, ISO PMID:19672627; ISO PMID:19892796
- Col11a1 (collagen, type XI, alpha 1): ISO from ClinVar PMID:28492532
- Il1rap (interleukin 1 receptor accessory protein): ISO from CTD PMID:27738319
- Arpc1b (actin related protein 2/3 complex, subunit 1B): ISO from ClinVar PMID:17576681
- Serpine1 (serine (or cysteine) peptidase inhibitor, clade E, member 1): severity, ISO PMID:15878520
- Fgfr3 (fibroblast growth factor receptor 3): ISO from ClinVar PMID:10073901
- Mir494 (microRNA 494): exacerbates, ISO PMID:26090866
- Pten (phosphatase and tensin homolog): ISO from CTD PMID:11801303
- Adamts17 (ADAM metallopeptidase with thrombospondin type 1 motif 17): ISO from ClinVar PMID:25741868
- Speg (SPEG complex locus): ISO from ClinVar PMID:25741868
- Nsdhl (NAD(P) dependent steroid dehydrogenase-like): ISO from CTD PMID:23125191
- Ccna2 (cyclin A2): ISO from CTD PMID:29464035
- Vamp7 (vesicle-associated membrane protein 7): ISO from CTD PMID:23358896
- Xpc (xeroderma pigmentosum, complementation group C): susceptibility, ISO PMID:17684138; ISO PMID:26001739
- Crebbp (CREB binding protein): ISO from ClinVar; ISO from ClinVar PMID:21390126

Genes annotated directly: ISO from ClinVar (1794):
Icam5, Sipa1l1, Virma, Gpr107, Iqce, Mapk14, Ercc3, Rbms3, Col16a1, Mapda, Ylpm1, Casp2, Gtf2a1, Ppp1r10, Npr3, Smad1, Ncoa3, Pkhd1l1, Usp39, Psph, Myh13, Ift54, Sos2, Pik3ip1, U2surp,
E130308A19Rik, Por, Rubcnl, Prkaa1, Atxn2, Prr14l, Zfp110, Itgav, Top2a, Aasdh, Magi1, Tardbp, Ak5, Pwp2, Arhgef11, Txndc9, Spag5, Gspt1, Gon4l, Ocm, Mt1, Col7a1, Lpp, Rabepk, Flna,
Cenpi, Dennd1a, Cabin1, Zfp618, Atp2b1, Epha2, Tmem154, Agap2, Adgrg1, Parp3, Scrib, Efl1, Ca12, Cdh13, Setd1a, Ppil3, Psip1, Rcc2, Lama4, Tgfbi, Ugp2, Igsf5, Herpud1, Plxnb2, Sacs,
Cdc6, Bcas1, Gli2, Gak, Tenm2, Rab26, Camk2b, Postn, Alcam, Septin2, Gys2, Psmd4, Exph5, Rbm6, Kcnq3, Jarid2, Chd6, Zcrb1, Golm1, Ankrd6, Dnmbp, Ccdc28b, Xrn1, Rnf149, Acap3,
Cobll1, Coq9, Telo2, Entpd2, Jup, Nt5e, Rbl1, Polr2a, Ptcd3, Gmppb, Nucb1, Slc33a1, Rims2, Abat, Dpep2, Vgll3, Phc3, Zfp667, Yipf1, Usp9x, Antxr2, Pde12, Prdm11, Rab6a, Atad2b,
Lclat1, Gsap, Dnmt3a, Hmcn1, Kdm5a, Slc38a2, Pip5k1a, Ntsr1, Nbr1, Ccser1, Niban1, Usp7, Neurl4, Adissp, Nr1d2, Capza1, Rac1, Capn10, Apba1, Sgo2a, Ints8, Hps3, Heatr5b, Serac1, Hmgcr,
Dap3, Evi5, Nrxn1, Cdk8, Adgre5, Dalrd3, Notch3, Prkdc, Impact, Ptgs1, Cacna1s, Cds1, Ido1, Gpn1, Unc13b, Tmem138, Trerf1, Trpv4, Arl4d, Wsb2, Svil, Lama2, Nptxr, Ndnf, Atp8a2,
C2cd5, Nup85, Rin3, Supt6, Abl1, Slx4ip, Trrap, Bmp7, Trak1, Hmgcs1, Wdr31, Yme1l1, Pi4ka, Vezf1, Polq, Usp9y, Poc1a, Notch1, Guf1, Nup88, Abtb3, Zc3h13, Mark2, Lancl1, Dclre1a,
Pla2r1, Scfd2, Tsr1, Ap2a2, Pde6b, Ppp1r16b, Enpp3, Mllt6, Capn1, Slc11a2, Thsd1, Stk38, Mettl25, Adgrl3, Hnrnpd, Brd4, Vmn1r66, Cops4, Mettl22, Ergic2, Serinc1, Keap1, Prpf18, Dcst2, Pxdc1,
Ubxn2a, Cdc42bpb, Ypel2, Msh3, Saal1, Ddr1, Mapk1, Copb1, Rab34, Erbin, Tmem135, Npas2, Plxnb3, Zfp622, Slco2a1, Dvl1, Igf2r, Ciao3, Trpm7, Atrx, Thsd7a, Zfp236, Osbpl5, Hdac9, Gbf1,
Ngdn, Rps19, Snx13, Ulk4, Adamts2, Lhfpl3, Tln1, Ganc, Rexo1, Nsd3, Ipo7, Wipi2, Nelfb, Myh9, Med17, Glod4, Chd3, Dctn6, Mmp17, Dop1a, Nsd1, Sppl2a, Rilpl1, Pank3, Rint1,
Dmbt1, Rft1, Col5a1, Muc1, Kifc1, Brca1, Bik, Sgk1, Atp6v0a2, Vps52, Lrpprc, Ifnlr1, Noc3l, Mpdu1, Abcd4, Wbp4, Dmxl2, Golga4, Cep70, Flvcr1, Med12, Vwa5a, Dusp22, Ehf, Cd36,
Gbp2b, Sel1l3, Man2a1, Creld2, Mtcl2, Slc25a39, Fggy, Cdk17, Pik3c2a, Vill, Hcfc1, Nipbl, Sat1, Uck2, Prtg, Usp34, Fxyd5, Ttc7, Kdm4b, Larp1, Prdx4, Plxna1, Ccdc142, Arhgef28, Zfp335,
Dolpp1, Mark3, Flot1, Mxi1, Cap2, Col27a1, Ebna1bp2, Plxnb1, Sar1a, Rasgrp2, St6galnac3, Manba, Sytl4, Elovl5, Eif4ebp1, Chdh, Arid1b, Sfxn5, Myo10, Gnl3, Ttl, Pip4p1, Ablim2, Rrm1, Rfc4,
Bbs1, Lrrfip2, Ehmt2, Riok3, Rubcn, Ttc13, Cluh, Acvr1b, Rag1, Kndc1, Ankrd53, Usp48, Kansl2, Ralgapb, Wwox, Nt5c3, Anxa11, Eif3l, Hsp90aa1, Slc35f4, Setbp1, Acbd6, Fat1, Dmap1, Arsk,
Arfgef1, Nek6, Rabggta, Mrpl37, Sipa1l2, Mfsd1, Ldlr, Pacs1, Auts2, Kif22, Dgka, Mib2, Nxf1, Sars2, Cdc25b, Cfap47, Gtf2a2, Klf8, Phf1, Coro1c, Mef2a, Vps37c, Rnf144a, Rxylt1, Isg20l2,
Fat2, Thg1l, Rexo5, Ttn, Atp9a, Rusc1, Actr1b, Il36rn, Timm8a1, Sulf2, Timm17a, Gnai1, Pde1c, Ppp1r9b, Shroom2, Iqch, Nr2c2ap, Mvp, Csnk2a2, Itgb8, Cbfa2t2, Usp25, Duox2, Psme4, Pold1,
AW554918, Adam11, Bmp6, Diaph1, Eral1, Atp6v0a4, Hsd17b4, Tmem40, Tpp2, Hook2, Clspn, Cfb, Tspan17, Casp3, Lrr1, Nectin1, Vsig1, Kctd3, Ndufb1, Gtpbp4, Il1b, Papln, Nubp2, Trmt5, Ccdc59,
Ankmy2, Ddx46, Pcyox1, Calcoco1, Ero1a, Arhgap25, Asb9, Maml1, Baz1b, Spg11, Mvb12a, Eeig2, Helz2, Camkk2, Rxfp1, Araf, Arhgef19, Macrod2, Gtf2i, Ctnnbl1, Fkbp15, Ccdc18, Btn1a1, Ptpn4, Tpmt,
Atp1b2, Ddx18, Ybey, Ppp5c, Krt6a, Colgalt1, Lrp12, Tead4, Ccdc167, Gpatch8, Zc3h15, Stxbp4, Taf10, Rnft1, Tnnt2, Rbm5, Cpeb1, Cnnm2, Leo1, Mcoln2, Inf2, Rab9, Nudt13, Smarce1, Ash1l,
Bckdhb, Padi2, Aph1b, Kdr, Nacc1, Clstn1, Spata18, Ipo8, Ccdc47, Ep400, Wac, Carmil1, Tdg, Podxl2, Ddhd2, Caprin2, Habp2, Kynu, Zfp608, Zfp30, Dync1i1, Slc35d1, Pex5, Eif2d, Abcc5,
Stk17b, Magt1, Ryr2, Serinc2, Eea1, Clcn1, Cds2, Uprt, Resf1, Dusp5, Dnah11, Tubd1, Crb2, Naca, Med25, Ablim1, Col17a1, Galnt13, Proser1, Atxn3, Wnk1, Clcn5, Anp32e, Yipf3, Kifc3,
Pdcd11, Reg1, Nfkbid, Erg28, Taf3, Col22a1, Rnf121, Wdr72, Dnah17, Ifi204, Pla2g4e, Cdh11, Kpna3, Magi2, Espl1, Rif1, Mgat4b, Dhx16, Ube2v2, Rab31, Pik3cg, Avl9, Kat2a, Polk, Scnn1b,
Brms1, Rps6ka1, Depdc5, Gpr158, Unc45a, Dse, Ccng2, Cimip4, Wdhd1, Wwc1, Pcx, Plat, Pax1, Nell1, Syne1, Exosc1, Ypel3, R3hcc1l, Tnpo3, Ate1, Trp53bp1, Klk12, Tln2, Aff2, Eaf1,
Rptor, Stox1, Pigk, Ehmt1, Wdr91, Qser1, Ssbp2, Igsf3, Hmmr, Cdyl, Tacc2, Aco2, Edc4, Trmt1, Arhgef18, Mios, Ganab, Ap3b1, Insig1, Coasy, Aldh1l1, Adcy3, Rxra, Dcaf15, Muc16,
Ttc39c, Atp10a, Rrp9, Ezh1, Hnrnpm, Atp6v0b, Mss51, Gpaa1, Vps50, Foxred2, Jag2, Setd2, Dars1, Pfas, Slc4a8, Gucy2c, Nid2, Ccdc38, Dbi, Ehd3, Usp24, Muc13, Proca1, Amd1, Mast1,
Samtor, Parp9, Zfp260, Rapgef6, Ncor1, Nrbp1, Rpl39, Crybg2, Lonrf1, Ttc17, Ttbk2, Mink1, Kcnk10, Enah, Kansl3, Rabgef1, Adck1, Braf, Rps12, Clvs1, Cpsf6, Csmd1, Pdcd4, Hnrnpl, Csmd2,
Ap3d1, Sgcb, Mxra8, Cracdl, Celsr3, Bora, Donson, Qtrt1, Plcg1, Zbtb24, Ccdc181, Ttc12, Hmgn1, Ago4, Vdac1, Bcr, Utp6, Bpi, Sfxn1, Garnl3, Dennd6b, Cpsf7, Map2k5, Tgm4, Mrpl39,
Dzip3, Rb1cc1, Mcm4, Cep128, Ccdc62, Tgfb1, Sema4b, Ube2d2a, Atr, Atp2b2, Arhgef1, Arhgap15, Meltf, Tmem54, Eprs1, Birc6, Slc38a6, Rbpj, Cd38, Rplp0, Acap1, Gramd4, Arhgef17, Kcnd1, Rgs12,
Plekha4, Ghr, Vps13b, Atp2a2, Mtf2, Usp31, Myb, Rab8a, Kcnq2, 4930453N24Rik, Ice2, Smu1, Cacna1g, Atcay, Dnaaf11, Dip2c, Alms1, Smarcc1, Cnot1, Yars2, Clptm1, Shfl, S100a4, Camsap2, Fgfrl1,
Mrps15, Slc8a2, Cul7, Ivns1abp, Pkhd1, P3h2, Kmt2d, Sv2a, Nmi, Nfkbiz, Pbrm1, Cyp4x1, Rnf122, Pgap6, Ddx11, Ggh, Dbt, Abcf3, Smtn, Hdac4, Twnk, Phykpl, Ccn1, Dsn1, Sik3,
Ripor1, Mpzl2, Mmp14, Cdca5, Kmt2c, Ice1, Kidins220, Arfgef2, Cdh1, Prkce, Stip1, Pspc1, Ticrr, Hsf4, Dynlt1b, Ssbp4, G2e3, Zdhhc12, Plaa, Cdk5rap3, Nlrc5, Ccni, Slc7a10, Stat2, Phf12,
Tpo, Ptprt, Eno2, Tarbp1, Tns4, Eef1a1, Tars1, Pigr, Sp3, Abcc3, Inip, Slc16a7, Polr2h, Cntrl, Hdac1, Cdh3, Ncstn, Dnm3, Ppp4r1, Gpnmb, P4ha2, Lrrk1, Stam2, Ago1, Myh11,
Ggt7, Uggt1, Glg1, Utrn, Vps8, Inpp5a, Gbp7, Erlin2, Capzb, Cdan1, Kif5c, Stard7, Ubxn7, Nfkb2, Polr2f, Ryr1, Ptch1, Fndc3b, Abca12, Cic, Casd1, Wfs1, Tbc1d12, Atic, Kdm3a,
Trappc10, Ssh3, Kdm6a, Tra2b, Eif4g2, H2-Oa, Rasgef1a, Plekho1, Tnfaip3, Ank, Lmbrd1, Ash2l, Tmed6, Abracl, Pde8a, Nrde2, Trim41, Eftud2, Plxna4, Nkain3, Ppa2, Mphosph9, Ikzf2, Sfmbt2, Psma1,
Piga, Gbp9, Cdc42, Med4, Shld1, Trip11, Xrra1, Smg6, Nup98, Lsg1, Bphl, Fbh1, Ccdc32, Dzank1, Cd74, Pdk1, Arhgap18, Zscan21, Wdr18, Rrp8, Shank2, Wwtr1, Slc26a9, Traip, Nfyc,
Ippk, Itpr3, Clcn2, Wasl, Sh3gl1, Ankmy1, Homer1, Klhl42, Stag1, Hirip3, Bltp1, Usp11, Numb, Pprc1, Sart3, Med6, Cep89, Mrfap1, Cog4, Dock9, Dnajc1, Fchsd1, Eya4, Hcfc1r1, Gpr155,
Cep85, Vps13a, Ift38, Tsn, Rspo2, Tbpl1, Slc2a1, Supt3, Tbc1d13, Pde5a, Atp8a1, Pde10a, Ccl2, Dync1h1, Lig1, Ssrp1, Prmt1, Rab3ip, Lrrc40, Nup155, Gpn2, Macf1, Mapk8ip3, Foxa1, Pip5k1c,
Arhgef39, Nucks1, Nme6, Pamr1, Pla2g4f, Naprt, Heatr1, Osbpl7, Ncapd2, Sgf29, Ankrd45, Rer1, Nsrp1, Zfp184, Arap1, Map2k3, Plec, Ttll5, Hectd3, Stk31, Nup107, Plcb1, Kcnd2, Slc38a9, Skic8,
2310033P09Rik, Tmem67, Bclaf1, Abcg1, Erc1, Mbnl2, Snx14, Ptprz1, Jmjd8, Mthfd1, Secisbp2, Psmb6, Rad9a, Kdm5c, Lsr, Vav1, Hace1, Arhgap21, Tgm1, Casz1, Rap1gap, Maoa, Ube2q2, Klhl20, Derl1,
Marchf6, Pla2g6, Tnrc6c, Mroh8, Taf6, Cd9, Larp4b, Nt5c2, Crim1, Smpd3, Qars1, Kif20b, Tollip, Cdk5rap2, Cnot2, Zranb3, Dyrk4, Bbs2, Serpina3n, Pcgf1, Elmo1, Opa1, Wdr44, St6gal1, Rad54b,
Cep164, Itsn2, Foxp1, Srebf2, Tmem184c, Clasrp, Rccd1, Mbtps1, Ikbkb, Chchd3, Acp6, Nol7, Snrnp40, Gsdme, Eps15, Syne2, Baz2b, H2-Q1, Nol6, Washc5, Zfpl1, Ambra1, Atp6ap2, Sestd1, Zfp7,
Ing5, Clk2, Tent2, Cdon, Emc9, Slc4a7, Cdh2, Sugp2, Zfyve26, Racgap1, Rassf2, Anxa7, Cfap251, Nos1, Xrcc4, Six4, Tasor, Larp1b, Defb10, Rassf6, Arhgap12, Gstm4, Ect2, Atg3, Rapgef5,
Vrk2, Fbxw2, Hsp90b1, Lsm4, Camta1, Lama5, Ankfy1, Slc29a1, Iho1, Arrdc4, Tctn1, Cers6, Cdc42bpa, Mindy3, Trmt10b, Mdm2, Cmtm8, Garre1, Nfkbil1, Pappa2, Cenpo, Rhot2, Ppp1r18, Hey2, Fcgrt,
Spdl1, Tmem63b, Stk4, Mtdh, Krt14, Smchd1, Mctp2, Hmg20b, Aff4, Slc44a2, Tpd52l1, Grik2, Tmem38a, Med1, Tbc1d9b, Prex2, Ank3, Parp8, Mtr, Cfl1, Ano9, Myo9b, Etaa1, Sf1, Adgrb2,
Tmem219, Rbbp6, Atp9b, Mbd1, Tcf12, Pdk4, Utp20, Tm9sf2, Vcp, Etnppl, Glyctk, Zfp735, Uggt2, Nckap1, Uri1, Maf, Dcaf4, Pdgfra, Kdm1a, Dgkz, Serpinf1, Prom2, Mtfmt, Coq7, Rpf1,
Ddx52, Ajuba, Slc25a38, Rnf11, Eif4e2, Xrcc6, Ercc6l2, Whr1, Odc1, Muc4, Ncbp1, Tiam1, Shank3, Herpud2, Cnksr3, Ncaph, Zfp384, Rgs20, Raf1, Plcb3, Slc12a8, Iqgap1, Wdpcp, Zc3h11d, Trim26,
Fmn1, Ppox, Sptan1, Poglut1, Rps6kb2, Ubfd1, Hnmt, Cd46, Acvrl1, Tns3, Glb1l2, Ro60, Tanc1, Lrrc32, Dele1, Fancl, Slc34a3, Ubxn4, Elapor2, Kif6, Exosc7, Phldb2, Cnot3, Gata6, Cul3,
Bricd5, Uap1, Ufl1, Fmnl1, Hecw2, Notch2, Reep6, Mfap5, Stat6, Tnfsf18, Iars1, BC005537, Golga5, Phf20l1, Rela, Vegfc, Pak5, Cdk5rap1, Atp6v1c2, Gpc3, Myom3, Ncbp2, Sort1, Lancl2, Ebf2,
Vps35l, Irf6, Trio, Alg12, Pik3r6, Wdr70, Trappc14, Wdr46, Casp6, Vav3, Nipal3, Fuca2, Catsper2, Parp14, Gtf3c6, H2-M2, Slc3a2, Rfc5, Ces1d, Slc14a1, Srgap1, Ehbp1l1, Eif4g1, Parp6, Dnase2a,
Arfgap3, Pard3, Atp13a2, Arr3, Epx, Upf2, Zc3hav1l, Cntnap5a, Cpne2, Aph1a, Ap5z1, Ifngr2, Arid2, H2bc12, Klc3, Ralbp1, Galnt1, Dus3l, Phactr4, Hecw1, Rab13, Ddx5, Alg5, Aopep, Ptprj,
Ftl1, Rpa1, Lrp1, Pepd, Ppfibp2, Ints7, Nek8, Snx25, Prag1, Exosc10, Klhl22, Snx9, Setd5, Tbc1d15, Cd55, Vps13d, Ube2r2, Fam227b, Coq6, Srek1, St13, Dnmt1, Acap2, Eif6, Asap2,
Fnbp4, Tsga10, Wdr49, Akap12, Ccdc6, Plekhg7-ps1, Runx2, Itm2a, Mdn1, Nr2c1, Ptpn12, Rsrc1, Gnb2, Mbtps2, Desi1, Col6a6, Zbtb47, Stt3a, Crtam, Nrg1, Ccdc110, Etfa, Ube2m, Atg7, Serpinb3a,
Oxr1, Des, Hsph1, Sbf1, Ppp2r3d, Hira, Cdca2, Slc5a6, Smpd4, Copg2, Abr, Nckap5, Dgki, Thoc6, Dot1l, Pnlip, Tmco1, Stat1, Scel, Ibtk, Btbd9, Washc3, Calr, Rpl22l1, Gnpnat1,
Ncor2, Cadps, Septin6, Plin2, Clmn, Lrp1b, Haus6, Copb2, Dpyd, Plod3, Mpzl3, Huwe1, Csad, Sec23b, Anxa4, Plxdc2, Anapc5, Mknk2, Nrf1, Ythdc1, Tuba1b, Sptbn2, Pltp, Ska3, Setd6,
Gga2, Uts2b, Zbtb44, Mis18a, Ptpn1, Alpk3, Alyref, Acp1, Zmiz1, Kif21a, Csnk1a1, Eif1, Cd163, Itsn1, Tbc1d17, Col18a1, Fstl5, Tep1, Lamb1, Apobec3, Chd1, Dixdc1, Mbd6, Trim55, Lamtor5,
Srrm4, Farsb, Prkcq, Rexo2, Ubr2, Fmr1nb, Cct3, Sdhaf2, Brd8, Slit3, Traj42, Tbck, Nrbp2, Scyl2, Hoxa13, Ciita, Ascc3, Aim2, Abca13, Uba6, Zc3h18, Wdr24, Kics2, Ipo9, Fry,
Cchcr1, Cep192, Rab3c, Herc2, Hspg2, Mlf2, Ifi44, Foxk1, Ufc1, Mms19, Abtb2, Cblb, Dennd4a, Tm9sf3, Rpl4, Atxn2l, Mgrn1, Pxk, Armc8, Atp6v1e1, Tyk2, Golim4, Eefsec, Rhbdd2, Cacna2d1,
Ufm1, Ccdc50, Slc7a1, Ndufs4, Ptk2, Slc36a4, Axin1, Mfn1, Snx2, Def6, Yif1b, Ano1, Prpf40a, Sel1l, Sorl1, Supt16, Scn8a, Scap, Aftph, Slc30a9, Kdsr, Pip4k2a, Coq8b, Slco1b2, Adi1,
Crem, Abl2, Abhd2, Dnah3, Lilra5, Dnajc13, Cfh, Ttll12, Pdlim5, Rfc2, Nt5dc2, Ubr5, Prr3, Pfkl, Bltp3a, Eps8l2, Myh3, Polr1a, Prpf4, Rpap3, Slc9a3, Wdr38, Crispld1, Fat4, Tfpt,
Smg7, Drc2, Ppia, Tbl1x, Abhd16a, Stk40, Hectd1, Atg101, Sesn3, Tacc3, Psmd2, Eif3b, Slc33a2, Met, Fbxw7, Dnah9, Pard3b, Atp13a3, Hip1, Elp6, Uty, Actn4, Ms4a4a, Dgkd, Krt80,
Prmt3, Zfp523, Gpr108, Klhl6, Snx27, Usp19, Map2k6, D630045J12Rik, Nectin4, Lamc2, Helq, Sema3a, Ros1, Mak16, Nsun5, Cenpf, Slc35h1, Rapgef1, Uba3, Marco, Galnt11, Tap2, Ccl28, Ccsap, Uqcrh,
Arhgap35, Rtca, Dsc2, Evc2, Akap8, Micall1, Ahcyl1, Cep135, Mical1, Dnaaf9, Nova1, Cps1, Nfatc2, Armc5, Zfp804a, Capn11, Otx1, Adgrf1, Gorab, Ids, Rnh1, Tyro3, Mapk13, Unc13d, Trpc4ap,
Klhl5, Arpc3, Syvn1, Pcbp2, Rabep2, Klhdc4, Uba1, Gpam, Adgrd1, Krt12, Shprh, Capn9, Actr3b, Supt20, Dnm2, Sfswap, Phka2, Itprid2, Rere, Dido1, Mtmr9, Ppig, Tcaim, Rwdd2b, Osbpl1a,
Slc6a14, Nup58, Tgfbrap1, Aggf1, Mia2, Igsf10, Aup1, Kdm4a, Fras1, Mov10, Hyal2, Tmtc4, Col6a2, Cyp26a1, Upf1, Ttc14, Nfix, P3h3, Nop58, Msr1, Sema5a, Syt7, Rprd1a, Traf3, Il17rc,
Tpcn2, Celf1, Xrcc5, Eif4g3, Stat4, Tap1, Ccdc78, Obscn, Apeh, Asxl1, Golga3, Rpn1, Pdcd2l, Cdadc1, Slc60a2b, Rock1, Efna1, Xylt1, Fhod3, Cfap36, Dhx9, Trim24, Paxx, Thap3, Rbp7,
Syt1, Lyst, Erp29, Prrc2c, Mcf2l, Vps72, Babam2, Adamts12, Lbr, Trim14, Zfand2a, Nploc4, Epc2, Trim54, Zfr, Brf1, Spcs1, Kpna4, Stag3, Mrps18b, Or13a1, Ulk1, Polb, Atp6v1c1, Exosc5,
Dnah5, Zfp61, Atp5mk, Sec23a, Ptprf, Cnot12, Ltbp1, Sytl3, Cops6, Ccdc7a, Prkg1, Sh3rf2, Herc3, Ogfod3, Phex, Atp13a4, Ndufa13, Bet1, Lsmem1, Nagpa, Dnah7b, Wwp2, Kif15, Chchd2l2, Rgs3,
Vps13c, Dlg1, Satb1, Sidt2, Arfgap2, Med10, Setdb1, Plcxd1, Eif4b, Pglyrp1, Wwp1, Picalm, Atp6v1a, Ireb2, Grb7, Brap, Taf4, Slc75a1, Slc16a14, Leng8, Epb41l4b, Ago3, Slc25a12, Oas3, Baz2a,
Abca8b, Ccnf, Tmem273, Cdk18, Phf21a, Cyp26b1, Srcap, Rtn4, Eif3e, Rad51b, Htra3, Hid1, Ccnl2, Xpo4, Naa25, Atp8b4, Fam193a, Lmo4, Spag17, Gtpbp3, Slc22a15, Arhgap39, Tgs1, Col14a1, Brsk1,
Acad10, Nup188, Cul9, Mis18bp1, Ces2h, Crnn, Mcm8, Patj, Ttc39a, E2f7, Tex2, Cdh12, Cdc23, Nae1, Bltp3b, Nedd4, Or11j4, Med29, Pi4k2b, Vwf, Ccdc90b, St3gal3, Med13, Slc22a13b, Ctu2,
Cdc16, Nlgn1, Rps6ka3, Agtpbp1, Cep83, Sacm1l, Mpc1, Itgal, Smarcd2, Iqsec2, Rimbp2, Itga2, Tram1, Elmo3, Atp8b3, Adcy6, Tfeb, Rtn3, Cep170

Further genes annotated to more specific terms (34):
Ada, Fancm, Fosl2, Il1rl1, Slc7a5, Fancf, Jund, Fosl1, Map2k4, Cav2, Gja1, Cdkn1a, Hgf, Fanci, Erbb3, Ifng, Fosb, Fos, Jun, Fancc, Bcl2, Il33, Sox2, Brinp3, Slc1a5,
Adipoq, Il10, Mtus1, Mmp9, Fubp1, Fancg, Cxcl15, Jak3, Slc7a11

Disease: head and neck squamous cell carcinoma
A head and neck carcinoma that has material basis in squamous cells that line the moist, mucosal surfaces inside the head and neck.
Identifier: DOID:5520
Synonyms: carcinoma of the head and neck; HNSCC; SQUAMOUS CELL CARCINOMA, HEAD AND NECK, SOMATIC; squamous cell carcinoma of the head and neck; squamous cell carcinomas of head and neck; TNFRSF10B-related condition
Parent terms: is a head and neck carcinoma; is a squamous cell carcinoma
Child terms with annotated genes: tongue squamous cell carcinoma (46)
